coronary artery vasospasm
Homo sapiens, Rat Genome Database disease ontology annotations

Spasm of the large- or medium-sized coronary arteries.

Identifier: DOID:11840
Synonyms: coronary artery spasm; Coronary Artery Vasospasms; Coronary Vasospasm
Parent terms: is a coronary artery disease
Child terms with annotated genes: Prinzmetal angina (2); Hypertension Resistant to Conventional Therapy (2)
Evidence codes: EXP inferred from experiment; IAGP association of genotype and phenotype

Genes annotated directly (3):
- ARHGAP9 (Rho GTPase activating protein 9): EXP from CTD PMID:19911011
- NOS3 (nitric oxide synthase 3): EXP from CTD PMID:10359729; IAGP from ClinVar
- PON1 (paraoxonase 1): EXP from CTD PMID:11810302

Further genes annotated to more specific terms (4):
GSTM1, ICAM1, KCNJ8, PTPRD
